Organism: Schizosaccharomyces pombe
Source: Gene Ontology annotations
Aspect: biological process
Evidence codes: IEA electronic annotation

Genes annotated directly (1):
- pcs2 (phytochelatin synthetase): involved in, IEA

Further genes annotated to more specific terms (15):
- abc2 (ATP-binding cassette glutathione S-conjugate transporter Abc2)
- ade2 (adenylosuccinate synthetase Ade2)
- ccs1 (superoxide dismutase Cu chaperone Ccs1)
- ckk2 (calcium/calmodulin-dependent (CaMKK) protein kinase kinase Ckk2/Ppk34)
- cmk1 (calcium/calmodulin-dependent protein kinase Cmk1)
- gcs1 (glutamate-cysteine ligase Gcs1)
- gsa1 (glutathione synthetase large and small subunit Gsa1)
- hmt1 (vacuolar phytochelatin and glutathione S-conjugate ABC family transmembrane transporter Hmt1)
- hmt2 (sulfide-quinone oxidoreductase)
- ppb1 (calcium-dependent serine/threonine protein phosphatase calcineurin catalytic subunit Ppb1)
- pps1 (CDP-diacylglycerol-serine O-phosphatidyltransferase Pps1)
- prz1 (calcineurin-responsive transcription factor Prz1)
- rav2 (RAVE complex subunit Rav2)
- zhf1 (ER zinc importer, CDF family, Zhf1)
- zym1 (metallothionein Zym1)

GO term: response to metal ion
Any process that results in a change in state or activity of a cell or an organism (in terms of movement, secretion, enzyme production, gene expression, etc.) as a result of a metal ion stimulus.
Identifier: GO:0010038
Synonyms: response to metal
Parent terms: is a response to chemical
Child terms with annotated genes: response to zinc ion (2); response to potassium ion (1); response to cadmium ion (7); response to copper ion (2); response to calcium ion (6); cellular response to metal ion (14); stress response to metal ion (9)
